EXO5 (Saccharomyces cerevisiae): relations recorded in curated interaction databases

EXO5 interacts with CCR4 (BioGRID) [PMID 29158339].